Organism: Danio rerio
Source: FishEnrichr library Phenotype GeneRIF
Set type: genes linked to the term through PubMed papers that mention both

Genes (10):
cdc42 elmo1 epcam etv4 etv5a fat1a irx1b mnx2b rac1a vhl

Set: renal tubule development
